microRNA set: regulation of mesenchymal cell proliferation (GO:0010464)
Species: Mus musculus
Database: miEAA, GO Annotations indirect mature

microRNAs (8):
mmu-miR-141-3p, mmu-miR-200a-3p, mmu-miR-200b-3p, mmu-miR-200c-3p, mmu-miR-324-3p, mmu-miR-335-3p, mmu-miR-429-3p, mmu-miR-758-3p
